# CEBPD (CCAAT enhancer binding protein delta)

Organism: Homo sapiens
Source: ChEA3 tissue library, endocrine glands
Content: genes co-expressed with the factor in samples of this tissue

Co-expressed genes (300):
RP11-351O1.4, LPAR1, IGF1, AC069063.2, ADH1B, AHR, C1R, DPYD, HMGB3P14, DEPP1, BNIP3P42, DCN, PNRC1, MAN1A1, PLSCR4, PTGER4, CLDN5, NUDT4, MBNL1, KLF9, PMP22, LRP1, ABLIM1, CH25H, TXNIP,
RARRES1, ZNRF2, LIFR, RP11-1060J15.3, RBM17P3, SAPCD2P3, CHST7, SRPX, IL6ST, SAMHD1, TGFBR2, GSN, TLR4, PID1, PLPP1, SVEP1, FHIP2A, RP11-1198D22.1, RP5-979D14.1, RHOB, TAS2R30, HSPA8P19, LONRF1, ABCA8, RP11-801G16.2,
DENND4C, C1S, KDM7A, SNTB2, TMEM165, IL7, RP11-424M22.1, ZNF398, EDNRB, GPR52, LAMA2, FBXO21, ARRDC3, ZNF415P1, TMEM248, PDGFRA, CYBRD1, CFH, PPP6R3, THBS2, STEAP4, RP5-1042K10.12, COL18A1, PDGFRB, CD14,
TMEM64, DPYSL2, FKBP5, PALM2AKAP2, VPS13A, SSXP10, FOSL2, RPL13P4, ATP6V1G1P6, STAT5A, METTL21AP1, REV3L, SPARCL1, MMRN1, SLC39A14, GAS1, RALGAPA1, TIMP3, NGFR, MRC1, MDFIC, RP11-17E4.1, NID1, RANBP3L, MCL1,
TBL1XR1, NEK7, RELL1, H2AC6, ESYT2, H2AC20, NFIA, CHIC1, KCNG3, RABGEF1, KCNT2, MMP2, SYBU, STAB1, C3, FNDC3B, TLL1, RP11-208G20.3, SLCO2B1, RBMS3, H1-4, SPRED1, GRB10, HSPG2, MEDAG,
LUM, PTPRG, HMGN1P12, ZBTB10, BNIP3P40, TSC22D3, IL1R1, TFPI, EIF4E2P1, USP53, KCTD12, RP11-182I10.2, DYRK1A, TAS2R18P, MKLN1, RP4-809F4.1, AC019070.1, SMCHD1, HIPK1, RP11-346E8.1, PTPRS, CSF1, LPP, FCHO2, FCF1P5,
RYK, TAS2R20, RP11-680L20.1, DDR2, CD302, HIPK3, TOB2, LNPEP, STK32B, DIP2C-AS1, HNRNPLL, ZNF460, STAT5B, RP11-95P9.1, SELENOP, SUSD2, TIMM9P1, PARM1, MGP, CSF1R, ARHGAP21, EEF2, RP5-1163L11.2, ANKS1A, RP11-21M7.2,
AVPR1A, SNTB1, TNS1, MAB21L2, GASK1A, RPN1, ECM2, RPL26P9, LMNA, TAS2R43, ZBTB7B, IQGAP1, SMAD4, TMEM14EP, SH3TC1, RPSAP16, H6PD, PTAR1, NEURL1B, NAMPT, CXCL2, PIK3AP1, PWWP2A, HIC1, CD93,
MAPK14, CPNE8, NPNT, C1QTNF1, SFT2D2, FKBP9, ABCA1, RP11-8L18.3, FBXL3, PDGFD, TGFB3, MAP3K6, TLE3, DUTP1, HGF, DOCK11, FOXK1, PCDH20, RP11-673D15.7, RP11-52I18.1, UBR3, GOLPH3, ACSL1, LOC440461, AC024067.1,
TRIM4, ALKBH5, ZBTB20, SH3RF3, EPS15, KLC1, RP11-673D15.9, SLC43A1, APOD, MED13L, SLC5A9, EPS8, CDK13, SCAND3P1, AC003989.3, TPST1, AOX1, WDFY3, TRIM35, KIF26A, RP11-170L3.4, HEYL, DTNA, EFCC1, BNIP3P25,
AC023271.1, FOXO3, FAM204CP, HECTD1, TIMM9P2, RP4-800M22.2, RP11-157K17.5, AK3P3, RP11-950K24.2, F13A1, RP11-225N10.3, BEND7P1, CRYZP1, RALGAPA1P1, TAS2R13, KLHL11, PECAM1, SOS2, RP11-508N12.3, COX5BP3, RP3-354N19.3, IGFBP6, H1-2, KANK2, ABHD17A,
SNRPGP18, RP11-74D7.1, AC092881.1, CSNK1G2P1, CRTAP, C2, SGPP1, MARCO, PPP3CC, RP11-1007J8.1, MAP3K5, TTC7A, ZNF672, FP325331.1, RP11-758N13.3, MARCHF7, LIPJ, RP11-958N24.1, UNC93B1, AC006994.1, CAMK1, CHD9, RP11-277I20.2, TPD52L1, PCNX1
